M07E
Homo sapiens, Harmonizome dataset CCLE Cell Line Gene Mutation Profiles

A subline of the M-07 human megakaryoblastic leukemia cell line. (BRENDA Tissue and Enzyme Source Ontology, BTO_0005248)

Set type: cell line
Association: gene-cell line associations by mutation of gene in cell line
Measurement: gene mutation by hybrid capture sequencing

Genes (97):
PAX3, CAD, MAP3K14, MED13L, BRCA2, GRIA3, MLLT3, RECQL4, MYO3A, FN1, FGFR3, DLL4, RAPGEF2, RFC4, AAK1, PRKX, BCR, ADAM28, EP300, CLTCL1, PKHD1, TRIM37, TRPS1, PDCD11, BLK,
AKAP12, PIK3C2G, MSH5, CHD1, ABCA3, NUTM1, SCRIB, NCOA3, GLG1, NCAM1, ACACA, BMP4, PIK3R1, ITPR2, NR1H2, DGKB, KTN1, LMTK1, MAML3, KLK7, HIPK1, CXCL12, PRKDC, CDH1, AKAP9,
PDE4DIP, CFI, DYRK1A, NEK3, FANCD2, CERT1, CEP43, TLK1, TSC2, ETV1, HOXC11, FANCA, HIF1A, ESR2, PGR, CNTRL, GRK1, MAP3K5, ALPK2, UNC13C, STK31, MAP3K1, ADGRG4, PDGFRA, EPHA6,
CHUK, BAX, EDNRA, TTN, NPR1, PRKG1, ERN1, ROBO1, FLI1, NPM1, PTK7, MTUS2, NRAS, TYK2, GUCY2C, WNK2, ERN2, FOXP1, HNF1A, DBF4, ILK, BLM
